Organism: Caenorhabditis elegans
Source: WormBase anatomy annotations

Genes expressed here (6):
- egl-18 (Putative transcription factor egl-18): WBPaper00004833
- elt-6 (Transcription factor elt-6): WBPaper00004833
- hcp-3 (Histone H3-like centromeric protein hcp-3): uncertain, WBPaper00005281
- hlh-2 (Helix-loop-helix protein hlh-2): WBPaper00002826
- pes-1 (Forkhead box protein pes-1): WBPaper00001926
- ten-1 (EGF-like domain-containing protein;Teneurin-1;Tox-GHH domain-containing protein): WBPaper00025239

Genes expressed here: WBPaper00040986 (25):
mep-1, moe-3, hsp-3, fkh-4, B0310.2, attf-2, egl-27, tbx-11, skr-8, lsy-27, hlh-26, isw-1, sdc-2, die-1, T22C8.3, hlh-3, lin-13, mml-1, swsn-7, F16B12.6, cnd-1, aptf-4, glp-1, nhr-25, ZK185.1

Structure: ABplaaaa
embryonic cell
Identifier: WBbt:0006584
Parent terms: is a embryonic cell
